# metal ion binding

Organism: Caenorhabditis elegans
Source: Gene Ontology annotations
Aspect: molecular function
Further genes annotated only to more specific terms: 940
Evidence codes: IBA biological aspect of ancestor; IEA electronic annotation

Binding to a metal ion.

Genes annotated directly (2):
- F08F8.7 (Ribulose-phosphate 3-epimerase): enables, IBA
- Y22D7AL.10 (10 kDa heat shock protein, mitochondrial): enables, IBA

Genes annotated directly: enables, IEA (159):
aka-1, argn-1, brc-1, C02B8.6, C02G6.2, C05D11.1, C06A5.8, C08B6.14, C15F1.5, C26E6.12, C32D5.10, C32D5.11, C35D6.4, C50C3.1, C50F4.16, C55A6.1, ccch-1, ccch-2, ccch-3, ccch-5, cfim-1, cps-6, cpsf-4, dct-13, dph-3,
eea-1, endu-2, exc-5, exo-1, F10G7.9, F15E6.6, F21A3.11, F22G12.4, F27D4.4, F33G12.6, F38B6.4, F38C2.7, F40G9.19, F44E7.4, F46B6.4, F47G3.1, F49H6.5, gad-3, gla-3, gsa-1, H25K10.1, haao-1, hecd-1, hgrs-1, hphd-1,
idi-1, ile-2, ilkp-1, ipgm-1, ipla-1, jmjd-1.1, jmjd-3.2, jmjd-3.3, jmjd-4, jmjd-5, lap-1, lap-2, lep-2, lst-2, M01E5.2, madd-2, map-1, map-2, mbl-1, mccc-1, metr-1, mex-1, mex-5, mex-6, mig-32,
mmcm-1, moc-5, moe-3, mppa-1, mppb-1, mrpl-46, mtcu-1, mtm-3, mtm-6, nhl-1, oma-1, oma-2, papl-1, pcca-1, pcs-1, pdp-1, pie-1, pitp-1, pod-2, pos-1, ppk-3, ppm-1.D, ppm-1.H, pyc-1, pyr-1,
rabn-5, rabs-5, rbm-22, rbm-26, rcs-1, rege-1, rfp-1, rnf-113, rnf-121, rnf-5, rtel-1, smap-1, snn-1, sod-1, sod-2, sod-3, sod-4, sod-5, suca-1, sut-2, T01D3.3, T02C1.1, T22D1.3, T26A8.4, T28D6.6,
T28F3.5, tag-77, tdo-2, trf-1, ttll-9, uaf-2, ucr-1, ucr-2.1, ucr-2.2, ucr-2.3, unk-1, utx-1, W09D10.4, wdfy-2, wdfy-3, xdh-1, Y105C5B.15, Y105C5B.3, Y116A8C.19, Y116A8C.20, Y37E11B.5, Y38H8A.2, Y53G8AR.9, Y60A9.3, Y70C5C.1,
Y92H12BL.5, ZC373.5, ZC487.1, zfp-3, zfyv-19, zgpa-1, ZK1240.5, ZK524.4, ZK632.12

Identifier: GO:0046872
Synonyms: metal binding
Parent terms: is a cation binding
Child terms with annotated genes: magnesium ion binding (56); calcium ion binding (182); alkali metal ion binding (4); transition metal ion binding (739)
